phototaxis
Danio rerio, ZFIN single-gene phenotypes, by affected structure or process

The directed movement of a motile cell or organism in response to light.

Identifier: GO:0042331
Synonyms: phototactic behavior; phototactic behaviour; taxis in response to light
Parent terms: is a response to light stimulus; is a energy taxis
Child terms with annotated genes: positive phototaxis (3); negative phototaxis (1)
Aspect: biological process

Genes whose perturbation gives this phenotype (13):
- bbs4 (Bardet-Biedl syndrome 4): (decreased occurrence) AB/EKW + CRISPR2-bbs4 ZDB-PUB-191115-2
- gabra1 (gamma-aminobutyric acid type A receptor subunit alpha1): (increased process quality) gabra1<udm103/udm103> ZDB-PUB-191005-4
- gabrg2 (gamma-aminobutyric acid type A receptor subunit gamma2): (increased process quality) gabrg2<udm302/udm302> ZDB-PUB-191005-4
- ift88 (intraflagellar transport 88 homolog): (decreased occurrence) AB/EKW + MO4-ift88 ZDB-PUB-191115-2
- opn1sw2 (opsin 1 (cone pigments), short-wave-sensitive 2): (process quality) opn1sw2<zf3924/zf3924> (AB) ZDB-PUB-231204-9
- opn4a (opsin 4a (melanopsin)): (process quality) WT + CRISPR1-opn4a ZDB-PUB-170127-9; (process quality) WT + CRISPR2-opn4a ZDB-PUB-170127-9
- otpa (orthopedia homeobox a): (process quality) otpa<m866/m866> ZDB-PUB-170127-9
- pdhb (pyruvate dehydrogenase E1 subunit beta): (arrested) pdhb<tp89/tp89> ZDB-PUB-100910-48
- polg2 (polymerase (DNA directed), gamma 2, accessory subunit): (decreased process quality) polg2<ia304/ia304> ZDB-PUB-240421-1
- slc7a14a (solute carrier family 7 member 14a): (disrupted) WT + MO1-slc7a14a ZDB-PUB-140513-270
- sst1.1 (somatostatin 1, tandem duplicate 1): (process quality) WT + CRISPR2-sst1.1 ZDB-PUB-170127-9; (process quality) WT + CRISPR1-sst1.1 ZDB-PUB-170127-9
- stim2b (stromal interaction molecule 2b): (disrupted) stim2b<waw301/waw301> (AB) ZDB-PUB-200528-3
- usp38 (ubiquitin specific peptidase 38): (decreased occurrence) AB/EKW + CRISPR2-usp38 ZDB-PUB-191115-2

Further genes annotated to more specific terms (3):
- pde6c (phosphodiesterase 6C, cGMP-specific, cone, alpha prime)
- rb1 (retinoblastoma 1)
- rfc2 (replication factor C (activator 1) 2)
